GO term: high-affinity L-histidine transmembrane transporter activity
Species: Saccharomyces cerevisiae S288C
Database: Gene Ontology annotations
Description: Enables the transfer of L-histidine from one side of a membrane to the other. L-histidine is 2-amino-3-(1H-imidazol-4-yl)propanoic acid. In high-affinity transport the transporter is able to bind the solute even if it is only present at very low concentrations.
Identifier: GO:0005291
Synonyms: high affinity L-histidine transmembrane transporter activity
Parent terms: is a high-affinity basic amino acid transmembrane transporter activity; is a L-histidine transmembrane transporter activity
Aspect: molecular function
Evidence codes: IMP mutant phenotype

Genes annotated directly (1):
- HIP1 (histidine permease): enables, IMP PMID:5447432
